microRNA set: EXOC3
Species: Homo sapiens
Database: miEAA, NPInter mature

microRNAs (39):
- hsa-miR-3184-3p
- hsa-miR-15b-5p
- hsa-miR-6884-5p
- hsa-miR-409-5p
- hsa-miR-135b-5p
- hsa-miR-4676-3p
- hsa-miR-363-5p
- hsa-miR-503-3p
- hsa-miR-423-5p
- hsa-miR-452-3p
- hsa-miR-155-3p
- hsa-miR-202-3p
- hsa-miR-532-3p
- hsa-miR-424-5p
- hsa-miR-497-3p
- hsa-miR-132-3p
- hsa-miR-30d-3p
- hsa-miR-365b-3p
- hsa-miR-23b-3p
- hsa-miR-130a-3p
- hsa-miR-92b-3p
- hsa-miR-330-3p
- hsa-miR-365a-3p
- hsa-miR-92a-1-5p
- hsa-miR-758-3p
- hsa-miR-25-3p
- hsa-miR-212-5p
- hsa-miR-485-3p
- hsa-miR-195-3p
- hsa-miR-30b-3p
- hsa-miR-103a-2-5p
- hsa-miR-23c
- hsa-miR-23a-3p
- hsa-miR-367-3p
- hsa-miR-892c-3p
- hsa-miR-16-1-3p
- hsa-miR-3118
- hsa-miR-1249-3p
- hsa-miR-30e-3p
